# Alkalemia

Organism: Homo sapiens
Source: Harmonizome dataset DisGeNET Gene-Disease Associations
Set type: disease
Association: gene-disease associations curated from genetic association studies
Measurement: genetic association by data aggregation from genome-wide association and other genetic association studies

Genes (33):
SACM1L, CATSPERZ, HAMP, CHPT1, EBP, CPOX, TBX22, MT-CO2, ASIC3, MAPK1, GADD45G, BGLAP, VMA21, CTSK, LYZ, CDK1, UBXN11, GLRX, MT-CO1, CTSB, EPHB2, DECR1, ABCB1, DHDDS, CTSD,
FGF21, SPP1, ARSA, EFCAB9, CLN3, CAMP, CYP2C19, LOC102723971

Link: https://www.disgenet.org/browser/0/1/0/C0221106
